# LANCL1

Organism: Homo sapiens
Source: Harmonizome dataset Pathway Commons Protein-Protein Interactions
Set type: interacting protein
Association: protein-protein associations from low-throughput or high-throughput protein-protein interaction data
Measurement: association by data aggregation

LanC lantibiotic synthetase component C-like 1 (bacterial). This gene encodes a loosely associated peripheral membrane protein related to the LanC family of bacterial membrane-associated proteins involved in the biosynthesis of antimicrobial peptides. This protein may play a role as a peptide-modifying enzyme component in eukaryotic cells. Previously considered a member of the G-protein-coupled receptor superfamily, this protein is now in the LanC family. Multiple alternatively spliced variants, encoding the same protein, have been identified. [provided by RefSeq, Nov 2008] (NCBI Entrez Gene Database, 10314)

Genes (1199):
ARCN1, KIF5C, ATP5F1A, SRSF3, WLS, KEAP1, HSPA8, PICK1, RPS13, TSC1, RPS16, RHEB, RPL12, BIN1, SCAMP1, MAP1B, KRT5, ZW10, U2AF1, ACTN3, SNAPIN, UBC, ERGIC3, AAK1, EXOSC3,
DYNC1I2, PRKACB, RAB11FIP5, RFC4, CASK, AP3D1, RAB25, DGKQ, NEK6, HSPA5, TNPO1, PYGL, ATP5F1B, ATAD1, SNX2, GNB2, GNAI2, RPL19, DHX36, COX5A, CNOT3, ATP1A3, PMF1, LPCAT2, EIF3H,
HNRNPF, USE1, H1-10, SEC61G, EEF1A1, LGALS3BP, RPLP1, BUB3, ACTN1, KPNB1, RAE1, PRNP, ACTG2, VTA1, IKBIP, ARHGAP17, CNTN1, GOLPH3L, TGM1, PSMD7, PTBP1, POLR2E, PRDX6, NPM1, HSP90AA4P,
KRT13, KCTD12, ARHGAP1, PSMD13, PSMD12, NDUFS5, RAB20, SEC22B, ALYREF, TUBA4A, COPB2, ANK2, CSNK2A2, PDS5A, RAP1A, SRSF7, COX6C, NEU1, DPYSL2, COX5B, ANKFY1, PLS3, ARL5A, ERLIN1, HSP90AA1,
CAND1, RANGAP1, SNX9, UQCRH, COG4, ARL8B, HIP1, NDUFS3, FKBP8, RAB9A, EEF1B2, MYO6, RPS18, PRPF6, EIF3F, TIMM50, IARS1, KNTC1, TOP1, DOCK5, IRGQ, RAB35, TUFM, DSG4, SNAP23,
PLEKHF2, HSPB1, GAPDH, AP3M1, HNRNPDL, SNX7, PACS1, SF3A1, ARFGEF1, RPL24, ARHGAP4, SCFD2, PPP1CA, RPL8, SCAMP3, APPL2, OSBPL8, VDAC2, FBN2, SCARB2, TRIP13, PCMT1, CLCN7, SNX17, SKP1,
PLAA, FAF2, HSPA7, RANBP6, VAPA, SNX5, FGD3, DHX9, PDZD8, MAPK13, HNRNPA3, SFPQ, AIMP1, ATP1A4, TRAP1, SCAMP2, PDIA3, NAPG, RHOF, PSMC3, YIF1A, RPL10A, ALDH3A2, NIPSNAP2, RPL27,
CAPZA1, GPRC5A, STXBP2, TUBAL3, NOP2, SSB, ARAF, EIF3B, PDXK, PAICS, EXOC1, CSTA, CAB39, PTP4A1, SRSF11, ARG1, RPS19, PTPN9, ESYT1, AP1B1, RPS23, ABR, ATP2B1, AP2B1, SNRPD2,
QARS, SEC63, TAF15, TARS1, GNAQ, MOB1B, STX7, TUBGCP2, UBE3C, STOML2, EGFR, GRK2, PRR4, PSMD3, SGK3, HSPA1B, TUT4, KRT1, HADHB, UBA7, SART3, VASP, REPS1, CYRIA, MIF,
NTM, KRT6A, RPL18, MCM4, WASHC4, GART, GNAI3, TRAPPC5, PRKAA1, SEPTIN8, HNRNPA0, KRT14, SFT2D2, MAP2K4, RPL13A, EPB41L5, POLD1, LMAN2, HTT, RRM1, HIP1R, AGO2, S100A9, MAP2K2, RPS3,
CTPS2, VPS16, VPS39, STK38, RAB21, TAOK3, CAPN2, RFC2, TUBB3, GNA11, KRT6C, EXOC6, CDC42BPB, AHSA1, CDK11A, MCM2, XPO7, ATP6V1H, TXLNA, MAPKAPK2, ILF2, CKB, H2AC4, CUL4A, MYH9,
CDC42BPG, HYOU1, RHOA, ARHGEF10L, DAZAP1, VPS26A, DYNLL1, ERGIC2, SLC25A3, ANXA9, HNRNPR, EHD4, PDCD4, DTNBP1, DOK1, ATP1A2, LPCAT1, NAAA, TBC1D2B, KRT24, MYO1E, ILK, NCBP1, IDH2, CCT5,
RTRAF, FAR1, OTULINL, ATG3, XRCC5, NSF, CAT, GBF1, BNIP1, COPG2, RUFY1, NUCLEOLIN, RRAS2, RPL13, STAT6, CHI3L1, LIN7A, RBM39, SERBP1, CKAP4, RPL7A, COX6A1, NDUFV1, EEF2, DCTN2,
RALB, WDFY3, ERG, DNAJC9, PABPN1, SLC25A24, DIAPH1, CDK5, DNM1L, GNAT3, PSMC6, NBR1, ATP2B2, SH3GLB1, NUP88, STOM, YBX3, RPL34, SEC23B, SNTB2, HSPA6, CAP1, VPS28, PHB1, MYBBP1A,
PLS1, TNPO2, RPL15, STXBP1, CDIPT, PRPF38B, NIPSNAP1, FTO, CYFIP1, ALDH18A1, DPF2, TSLIG3A, ZWILCH, RPL21, TSG101, PPP2CB, PEBP1, NEDD4, IMPDH2, YBX1, XRCC6, ARL6IP1, SFXN3, PRKCI, VPS11,
HNRNPAB, RPTN, IPO5, NUP210, VARS1, SEC61B, TNFAIP8, MAPK8, WASHC5, HNRNPUL1, EIF2AK2, TNK1, TAP2, NAP1L1, ERGIC1, SQOR, SEC61A1, ACTBL2, SH3BP1, PPP1CB, GAPVD1, HSD17B10, EXOC8, PSMD14, RPL4,
SNRPC, GSK3B, FLG2, GOLPH3, SNAP25, PWP1, COPA, GOSR1, MYC, IPO8, HLA-B, MAD2L1, KRT75, PSMD6, GOPC, HGS, FTSJ3, UBA5, PLRG1, ATXN10, CAPZB, PRMT1, CYC1, CDC42, EXOC3,
CLTC, SCYL1, ILF3, RPS5, PFN2, SNF8, RPL35A, CIB1, KRT31, PRKAB1, SERPINB3, HARS1, LAMTOR3, SNRPB, SEC24C, SNRPF, DNAJA1, EPB41L3, VHL, RSU1, UNC80, DDX17, BCL2L2-PABPN1, ELMO2, PPA2,
RPS6KA1, TTC19, SNX4, PCBP1, SHD, KIF5A, KLC2, FASN, NONO, STAT5A, HNRNPA2B1, HAX1, STRBP, AP2M1, TUBB4B, SNRPG, ACAP2, STX1B, RPL22, DDOST, CHTOP, SMARCC1, RIN1, PLEK2, ATP4A,
VDAC1, CARM1, KRT6B, KLC4, TAGLN2, KHDRBS1, TUBA1C, IDH1, CSDE1, NF1, CDC23, NFKB1, TRIM45, CLTA, GFPT2, STX12, CDC37, BLOC1S4, KHSRP, MAP2K3, TLN1, SYP, HADHA, SYT2, PLP1,
ATP2B3, COG3, DOCK1, CALM1, HNRNPD, PSEN1, ATAD3C, GOLT1B, GBA1, KRT33B, CPLX1, ERBIN, GOLGA7, ADK, XPO1, HSP90AA2P, THY1, SPTAN1, HNRNPM, DDB1, PKM, TPP1, VSIG8, DHCR24, HOOK1,
ATAD3A, NRDC, THOC6, GARS1, ERBB3, PPP2R1B, UBA52, CHP1, SERPINB8, LARS1, MTA2, ESYT2, KRT85, SMARCB1, DOP1B, PDIA6, WDR5, YWHAG, RPS7, HAUS1, KRT71, PSMC5, AP3B1, RPS4X, ATP6V1G2,
PRDX3, PURA, TNRC6B, EEF1A2, ATP6V1B2, VPS52, PSPC1, PFKL, GPM6A, RPL23, URGCP, PDS5B, EPHB2, KRT76, ENO2, PHLDA3, SNAP29, CHMP6, GOSR2, TECR, ELAVL1, EXPH5, AHCY, ARAP3, DOK7,
TAOK1, RPS24, AP3S1, DNM1, GFPT1, NAP1L4, KARS1, ATG4B, CTSA, YWHAZ, VPS45, SLC3A2, OPLAH, ATP6V0C, KIF11, SH3GL2, RAB5A, CPT1A, VPS36, PSMC4, MAPK14, KRT10, PRDX2, SNRPD1, CNOT10,
CKAP5, ARHGAP8, RIC8A, SNX3, MYO1F, IST1, MOV10, DDX21, LYN, VIM, SYK, TMEM160, HSP90AB1, AP1S1, KTN1, RCBTB1, RPL31, FGD4, EXOC5, H2BC13, PABPC4, DYNLRB1, PCTP, ARL15, ILKAP,
RHOT2, RAB2A, CTPS1, ACAT1, SNX8, SMC1A, CLASP2, KLC1, EIF3D, NUDT1, BAIAP2, NCKAP1L, SRSF2, ABCD1, SERPINH1, IPO9, SRSF10, HNRNPH3, GDI2, RAP1GDS1, SMC4, SIRT1, TRA2A, GABARAPL2, COPE,
CUX1, STEAP3, CLN5, EEF1G, HSP90AB2P, SNX14, PPM1B, STX18, CCT7, DNM3, FUS, H1-2, CNP, PRKCD, PRDX1, LAMP1, RRAS, RFC1, APEH, ZMPSTE24, TIAL1, RPLP0, GMPS, MAX, UNC93B1,
HSPE1, CAMK2D, MVP, TAF1, PDCD6IP, RMND1, DDX5, SMARCC2, OGDHL, MAPK3, NUDT21, SLC25A5, STAT5B, ACTG1, WASH2P, RAB7A, PRKAR2A, PFKP, ALB, RPL23A, NIBAN2, HNRNPH1, PACSIN2, CCT8, RBM28,
VDAC3, RPL10L, CLTCL1, TMED1, ARFGEF2, TARDBP, VRK1, RPS17, ALDH1L2, ACOT8, NEDD1, ABI1, RALA, M6PR, NUDC, RPS25, DYNC1LI2, DDX24, AFG3L2, RPS11, YWHAE, NDUFB10, LCP1, HSPA1L, ROCK1,
DSG1, COPB1, SCAMP4, RPS10, CARS1, COLGALT1, ACTN4, ATP2A1, VPS25, KRT16, RPS20, TRIM28, ANAPC7, RAB5B, OLA1, MSH2, HNRNPU, PPP2R1A, VPS18, AGPAT5, SMARCA4, VPS29, YAE1, SUN2, STAT3,
CSTF3, GNA12, NCAPG, STX3, STX4, PLEKHA1, TMC1, EPB41L2, COPZ1, LIN7C, STARD7, BZW2, BABAM2, RANBP2, NF2, ANXA6, ATP6V1D, HNRNPL, LRPPRC, HSPA4L, RPL14, DGAT2L7P, CD59, AZGP1, STAM,
TBC1D1, FNBP1L, ACTB, GTPBP1, ACTN2, SYNCRIP, RARS1, TUBB, JUP, SH3GLB2, ACTA2, XRCC4, UQCRC1, STX17, PPP3CB, KYAT3, MCM6, PCBP2, RPS6KA5, DUSP3, EWSR1, MPP2, LRBA, ARL2, ATG16L1,
DHX30, WBP2, RNH1, DAP3, PRPF19, VPS35, FLII, AP2A2, ARHGEF2, KIF5B, CNOT11, P4HB, NAGLU, PPP1CC, PLIN3, GPI, PITPNA, PTPN1, CSE1L, NEK9, CLPB, ATP6V1C2, SRPRA, NOMO1, CARD9,
XPOT, ATG7, AARS1, TXN, ITPK1, MOSPD2, PLOD3, SCCPDH, ACSF2, MATR3, DHX15, HACD3, GALK1, ATP6V1A, ATP2A2, KRT35, COPG1, MAP1S, RRP1, FIG4, ADRM1, RBM34, MDH2, CSNK1D, BAG6,
ERLIN2, PHLDA2, TRIM21, STXBP3, OSBPL11, RAB3GAP2, PHB2, IGF2BP3, PRPH, TFG, CAD, KRT9, RPS2, SPC25, SNX6, HSPD1, GNB1, VPS37B, NPTN, EIF4A1, CDC5L, SEPTIN10, PUF60, IGF2BP1, RAB18,
GRTP1, ZNF638, RAC1, VCP, SLC1A5, TBC1D15, SSBP1, DDX1, RPL28, OXSR1, STRAP, SNRNP200, SNX1, SNX15, EFTUD2, SNX27, ATR, TUBB8, U2AF2, RBBP4, PLA2G4A, HSP90B1, STAT1, RPL7, RAB8A,
SEPTIN2, LUC7L2, HSPH1, MTOR, ARHGAP18, SELENBP1, PIK3R4, NEGR1, GM2A, RAB1A, ARHGEF7, SIRPA, EBNA1BP2, PSMD11, DSP, AGK, RBMXL2, TRAPPC3, SEL1L, TUBB1, DNAJA2, SEC23A, PITPNM1, PABPC3, PTK2,
CUL4B, GUCY2F, PDHB, STX1A, NDUFS1, BLOC1S2, BLOC1S1, KRT78, CYRIB, OSBPL3, PAIP2, RPLP2, TBC1D4, PPP2R2A, MYOF, ATP6V1E1, VPS51, WDR77, DNAJC10, GTPBP4, RNPEP, PDHA1, RABL2A, ALDH2, PPIA,
CPSF6, ALAD, TRAPPC4, STBD1, EXOC4, RPS15A, C18orf32, GADD45GIP1, NRAS, PSAP, OSBP, DLST, SMC3, KRT80, PRKACA, IKBKG, SQSTM1, UBA1, ACLY, ARHGEF1, GOLIM4, HOOK2, HNRNPH2, CCT2, CUL3,
PLOD1, MON2, DARS1, SACM1L, DIRAS2, CORO7, GNAS, COG5, STK39, IPO7, LEMD3, IKBKB, TELO2, RPL5, CA4, RCN2, TBC1D10B, RBM4B, KRT77, TM9SF1, SMAD2, TUBB4A, CCT6A, SNRNP70, ENO1,
SNRPA, HAT1, AGL, GNAO1, SNRPD3, GNAL, CALR, PSMD1, STIP1, SPTBN1, VPS33A, PTPN6, ALDOC, TGM3, PGAM5, TAP1, OPCML, VAPB, RPS8, USP9X, TBC1D9B, YKT6, CYFIP2, HNRNPK, RSL1D1,
SLC7A5, SLC6A1, ATP1A1, VPS33B, SRSF1, ELMO3, CDK1, SURF4, KRT82, GRWD1, CLGN, DYNC1LI1, USP15, SNRNP27, PRMT5, EEF1D, FAU, DHCR7, PSMD2, RPS6KA4, SEC31A, H2BC21, SLC25A13, EXOC7, SLC30A9,
LYAR, RTCB, GNAZ, BASP1, ZFPL1, XPO4, JAK1, SYNJ2BP, TJP2, SEPTIN7, PFN1, RINT1, NKIRAS2, CANX, PTK2B, NDUFA9, RHOG, CISD2, CDC42SE2, WDR62, ITGB2, GABARAP, NOM1, PIK3R1, TGFBRAP1,
LAMP2, PPT1, RBX1, SLC25A12, DOCK8, WDFY1, SEPTIN9, H4C6, VAMP3, SDF4, G3BP1, HAUS3, SNX13, PABPC1, GPC6, DDX3X, MTPN, NOC3L, MARS1, SEPTIN11, SNRPE, AP2A1, EIF4G1, XRN2, TTI1,
GRK3, GALC, NIBAN1, GNA13, RPL30, RPL36, RPL11, RAB43, IRF9, PCYOX1, PRDX4, TCP1, RPS6KA3, NCSTN, RO60, PDCD6, LSG1, SH2D3A, VAC14, ATL3, CDSN, EIF4G3, HNRNPC, RB1, TBC1D17,
G3BP2, ARF6, PHGDH, RPS9, RPL10, CCT3, LRRC8C, PRKDC, COX6B1, LARP1, SDHA, FERMT1, DNM2, OGDH, CHEK1, TIA1, EXOC2, RPL3, NAPA, HSP90AB4P, SIGMAR1, ATP2A3, UQCRC2, TSR2, RANBP1,
KRT2, USO1, RAP2B, MVB12A, BCAP31, PKP1, HNRNPA1, MAPK1, SSR4, RHOT1, SNX12, ECSIT, RAB1B, GSTP1, ATP2B4, C1QBP, EPRS1, ARHGEF26, TTBK2, RPS6, EIF4A2, SF3B4, NDUFB9, MCCC2, HSPA9,
STX5, EHD1, SMAD4, ARFRP1, AAMP, TMPO, SRSF5, SRSF4, PRKAG1, LRRC15, RPS6KA2, KRT3, IMMT, NDUFA13, DUT, AGO1, RPL6, HEATR3, HSPA4, GTF3C3, MOGS, FDFT1, GFAP, RAB13

Link: http://www.ncbi.nlm.nih.gov/gene/10314
